Cell type: Stromal cells, Placenta
Species: Homo sapiens
Database: ScType database
Tissue: Placenta

Expressed markers (15):
AC002451.1 AC007394.3 AP001605.4 AP006285.6 HSD3BP2 LA16c-380H5.4 LINC00314 LINC02906 MIR218-1 MMP23B RP1-79C4.4 RP11-248N22.2 RP11-74M11.2 RP11-99L13.2 SNORD113
